# DNAJA4

Organism: Homo sapiens
Source: miEAA, miRTarBase mature

microRNAs (10):
hsa-miR-199a-3p hsa-miR-6865-3p hsa-miR-1908-5p hsa-miR-6083 hsa-miR-218-5p hsa-miR-30a-5p hsa-miR-519d-5p hsa-miR-199a-5p hsa-miR-16-5p hsa-miR-412-3p
